Organism: Mus musculus
Source: miEAA, GO Annotations indirect mature

microRNAs (95):
mmu-let-7b-5p, mmu-miR-10a-5p, mmu-miR-10b-5p, mmu-miR-1187, mmu-miR-1195, mmu-miR-1198-5p, mmu-miR-1199-5p, mmu-miR-124-3p, mmu-miR-129-5p, mmu-miR-136-5p, mmu-miR-149-5p, mmu-miR-153-3p, mmu-miR-15a-5p, mmu-miR-17-5p, mmu-miR-181a-5p, mmu-miR-190a-5p, mmu-miR-1941-5p, mmu-miR-1946a, mmu-miR-19b-3p, mmu-miR-223-3p, mmu-miR-24-3p, mmu-miR-26a-5p, mmu-miR-26b-5p, mmu-miR-290a-5p, mmu-miR-292a-5p,
mmu-miR-297a-5p, mmu-miR-297b-5p, mmu-miR-297c-5p, mmu-miR-298-5p, mmu-miR-300-3p, mmu-miR-301b-3p, mmu-miR-302c-3p, mmu-miR-3067-5p, mmu-miR-3087-3p, mmu-miR-3089-5p, mmu-miR-3097-3p, mmu-miR-30a-5p, mmu-miR-30b-5p, mmu-miR-30c-5p, mmu-miR-30d-5p, mmu-miR-30e-5p, mmu-miR-324-3p, mmu-miR-329-3p, mmu-miR-338-3p, mmu-miR-339-5p, mmu-miR-340-5p, mmu-miR-342-5p, mmu-miR-344d-3p, mmu-miR-344e-3p, mmu-miR-3471,
mmu-miR-3473d, mmu-miR-34b-5p, mmu-miR-361-5p, mmu-miR-362-3p, mmu-miR-362-5p, mmu-miR-384-5p, mmu-miR-3965, mmu-miR-410-3p, mmu-miR-425-5p, mmu-miR-466a-5p, mmu-miR-466d-5p, mmu-miR-466e-5p, mmu-miR-466f-3p, mmu-miR-466i-3p, mmu-miR-466i-5p, mmu-miR-466k, mmu-miR-466l-5p, mmu-miR-466m-3p, mmu-miR-466o-3p, mmu-miR-466p-5p, mmu-miR-467f, mmu-miR-511-3p, mmu-miR-5135, mmu-miR-541-5p, mmu-miR-544-5p,
mmu-miR-546, mmu-miR-574-5p, mmu-miR-665-3p, mmu-miR-669f-3p, mmu-miR-674-5p, mmu-miR-675-3p, mmu-miR-690, mmu-miR-703, mmu-miR-706, mmu-miR-709, mmu-miR-712-5p, mmu-miR-717, mmu-miR-743a-3p, mmu-miR-743b-3p, mmu-miR-760-5p, mmu-miR-7b-5p, mmu-miR-802-5p, mmu-miR-804, mmu-miR-873a-5p, mmu-miR-9-5p

microRNA set: retrograde transport, endosome to Golgi (GO:0042147)
